Organism: Homo sapiens
Source: miEAA, miRBase Seed family mature

microRNAs (1):
hsa-miR-4780

microRNA set: CCCUUGA
